Organism: Homo sapiens
Source: miEAA, NPInter mature

microRNAs (6):
hsa-miR-3180-3p, hsa-miR-1197, hsa-miR-545-3p, hsa-miR-221-3p, hsa-miR-4269, hsa-miR-760

microRNA set: SGSM1
